Transcription factor: SMAD1 (SMAD family member 1) (part 2 of 4)
Species: Homo sapiens
Database: TFLink, small- and large-scale evidence

Targets, continued:
EFHD2, EFL1, EFNA3, EFNA4, EFNA5, EFNB1, EFNB2, EFNB3, EFR3A, EFR3B, EFS, EFTUD2, EGFL7, EGLN1, EGLN2, EGLN3, EGR1, EGR3, EHBP1, EHBP1L1, EHD1, EHD2, EHD3, EHD4, EHF,
EHHADH, EHMT1, EHMT2, EID1, EID2, EID2B, EID3, EIF1, EIF1AD, EIF1AX, EIF1B, EIF2A, EIF2AK1, EIF2AK2, EIF2AK3, EIF2AK4, EIF2B1, EIF2B2, EIF2B3, EIF2B4, EIF2B5, EIF2D, EIF2S1, EIF2S2, EIF2S3,
EIF3A, EIF3B, EIF3D, EIF3E, EIF3F, EIF3G, EIF3H, EIF3I, EIF3J, EIF3K, EIF3M, EIF4A1, EIF4A2, EIF4A3, EIF4B, EIF4E, EIF4E1B, EIF4E2, EIF4E3, EIF4EBP2, EIF4EBP3, EIF4ENIF1, EIF4G1, EIF4G2, EIF4G3,
EIF4H, EIF5, EIF5A, EIF5A2, EIF5B, EIF6, EIPR1, ELAC1, ELAC2, ELANE, ELAPOR1, ELAPOR2, ELAVL1, ELAVL2, ELAVL3, ELAVL4, ELF1, ELF2, ELF3, ELF4, ELFN2, ELK1, ELK3, ELK4, ELL,
ELL2, ELL3, ELMO1, ELMOD2, ELMOD3, ELN, ELOA, ELOA2, ELOB, ELOC, ELOF1, ELOVL1, ELOVL2, ELOVL4, ELOVL5, ELOVL6, ELOVL7, ELP1, ELP2, ELP3, ELP4, ELP5, ELP6, EMB, EMC1,
EMC2, EMC3, EMC4, EMC6, EMC7, EMC8, EMC9, EMD, EME1, EME2, EMG1, EMILIN2, EMILIN3, EML1, EML2, EML3, EML4, EML5, EML6, EMP3, EMSY, EMX2, ENAH, ENC1, ENDOD1,
ENDOG, ENDOV, ENG, ENGASE, ENKD1, ENKUR, ENO1, ENO3, ENOPH1, ENOSF1, ENOX2, ENPP3, ENPP4, ENSA, ENTPD1, ENTPD4, ENTPD5, ENTPD6, ENTPD7, ENTPD8, ENTR1, ENTREP2, ENTREP3, ENY2, EOGT,
EOLA2, EP300, EP400, EP400P1, EPB41, EPB41L1, EPB41L2, EPB41L3, EPB41L4A, EPB41L4B, EPB41L5, EPB42, EPC1, EPC2, EPCAM, EPDR1, EPG5, EPHA1, EPHA2, EPHA3, EPHA4, EPHA5, EPHA6, EPHB1, EPHB2,
EPHB3, EPHB4, EPHB6, EPHX1, EPHX2, EPM2A, EPM2AIP1, EPN1, EPN2, EPOP, EPOR, EPPIN, EPRS1, EPS15, EPS15L1, EPS8, EPS8L2, ERAL1, ERAP1, ERAP2, ERBB2, ERBB3, ERBB4, ERBIN, ERC1,
ERC2, ERCC1, ERCC2, ERCC3, ERCC4, ERCC5, ERCC6, ERCC6L, ERCC6L2, EREG, ERF, ERFE, ERFL, ERGIC1, ERGIC2, ERGIC3, ERH, ERI1, ERI2, ERI3, ERICH1, ERICH6, ERICH6B, ERLEC1, ERLIN1,
ERLIN2, ERLN, ERMAP, ERMARD, ERMN, ERMP1, ERN1, ERN2, ERO1A, ERP27, ERP29, ERP44, ERRFI1, ERV3-1, ERVK3-1, ESAM, ESCO1, ESCO2, ESD, ESF1, ESM1, ESPL1, ESPN, ESR2, ESRP1,
ESRP2, ESRRA, ESS2, ESYT1, ESYT2, ESYT3, ETAA1, ETF1, ETFA, ETFB, ETFBKMT, ETFDH, ETNK1, ETNK2, ETNPPL, ETS1, ETS2, ETV1, ETV2, ETV3, ETV4, ETV5, ETV6, EVA1A, EVA1C,
EVI2A, EVI2B, EVI5, EVI5L, EVL, EVPLL, EVX1, EWSR1, EXD1, EXD2, EXD3, EXO1, EXOC1, EXOC2, EXOC3, EXOC3L1, EXOC3L2, EXOC3L4, EXOC4, EXOC5, EXOC6, EXOC6B, EXOC7, EXOC8, EXOG,
EXOSC1, EXOSC10, EXOSC2, EXOSC3, EXOSC4, EXOSC5, EXOSC6, EXOSC7, EXOSC8, EXOSC9, EXPH5, EXT1, EXT2, EXTL1, EXTL2, EXTL3, EYA1, EYA3, EYA4, EYS, EZH1, EZH2, EZR, F11, F11R,
F12, F13A1, F2R, F2RL1, F2RL3, F3, F8, FA2H, FAABTP, FAAP100, FAAP20, FAAP24, FADS1, FADS2, FADS6, FAF1, FAF2, FAH, FAHD1, FAHD2A, FAIM, FAM107A, FAM107B, FAM110A, FAM110B,
FAM110D, FAM111A, FAM114A1, FAM114A2, FAM117A, FAM117B, FAM120A, FAM120AOS, FAM120B, FAM124A, FAM131A, FAM131B, FAM131C, FAM133B, FAM135A, FAM135B, FAM13A, FAM13B, FAM13C, FAM149A, FAM149B1, FAM151B, FAM153A, FAM161A, FAM161B,
FAM162A, FAM162B, FAM167A, FAM168A, FAM168B, FAM169A, FAM171A1, FAM171A2, FAM171B, FAM174B, FAM174C, FAM177A1, FAM177B, FAM178B, FAM181A, FAM181B, FAM184A, FAM186A, FAM187A, FAM193A, FAM194C, FAM199X, FAM209A, FAM20A, FAM20B,
FAM20C, FAM216A, FAM216B, FAM217B, FAM219B, FAM220A, FAM221A, FAM222A, FAM222B, FAM227A, FAM227B, FAM228B, FAM229B, FAM234A, FAM234B, FAM241A, FAM241B, FAM24B, FAM32A, FAM3A, FAM3C, FAM47E, FAM50B, FAM53A, FAM53B,
FAM53C, FAM76A, FAM76B, FAM78A, FAM81A, FAM81B, FAM86C1P, FAM89A, FAM89B, FAM8A1, FAM91A1, FAM9C, FAN1, FANCA, FANCB, FANCC, FANCD2, FANCE, FANCG, FANCI, FANCL, FANCM, FAR1, FAR2, FARP1,
FARP2, FARSA, FAS, FASN, FASTK, FASTKD1, FASTKD3, FASTKD4, FASTKD5, FAT1, FAT3, FATE1, FAU, FAXC, FAXDC2, FBF1, FBH1, FBL, FBLN1, FBLN2, FBLN7, FBN2, FBN3, FBP1, FBRS,
FBRSL1, FBXL12, FBXL13, FBXL14, FBXL17, FBXL18, FBXL19, FBXL2, FBXL20, FBXL3, FBXL4, FBXL5, FBXL8, FBXL9P, FBXO10, FBXO11, FBXO15, FBXO16, FBXO17, FBXO2, FBXO21, FBXO22, FBXO24, FBXO25, FBXO28,
FBXO3, FBXO30, FBXO31, FBXO32, FBXO33, FBXO34, FBXO36, FBXO38, FBXO4, FBXO41, FBXO42, FBXO44, FBXO45, FBXO46, FBXO48, FBXO5, FBXO6, FBXO7, FBXO8, FBXW11, FBXW2, FBXW4, FBXW5, FBXW7, FBXW8,
FBXW9, FCAMR, FCAR, FCER1G, FCER2, FCF1, FCGR1BP, FCGR2A, FCGRT, FCHO1, FCHO2, FCHSD2, FCMR, FCN1, FCN3, FCRL6, FCRLA, FCRLB, FCSK, FDFT1, FDPS, FDX1, FDX2, FDXACB1, FDXR,
FECH, FEM1A, FEM1B, FEN1, FER, FERD3L, FERMT1, FERMT2, FERMT3, FERRY3, FES, FEV, FEZ1, FEZ2, FEZF1, FFAR2, FFAR3, FGD2, FGD3, FGD4, FGD6, FGF1, FGF10, FGF16, FGF18,
FGF2, FGF5, FGF7, FGF8, FGF9, FGFBP2, FGFBP3, FGFR1, FGFR1OP2, FGFR2, FGFR3, FGFR4, FGGY, FGL2, FGR, FH, FHAD1, FHDC1, FHIP1A, FHIP2A, FHIP2B, FHL1, FHL2, FHL3, FHOD1,
FHOD3, FIBCD1, FIBP, FICD, FIG4, FIGNL1, FIGNL2, FILIP1, FILIP1L, FIMP1, FIP1L1, FIRRM, FIS1, FITM2, FIZ1, FJX1, FKBP14, FKBP15, FKBP1A, FKBP2, FKBP3, FKBP5, FKBP7, FKBP8, FKBP9,
FKBPL, FKRP, FKTN, FLACC1, FLAD1, FLCN, FLI1, FLII, FLNA, FLNB, FLNC, FLOT1, FLOT2, FLRT2, FLRT3, FLT1, FLT3, FLT3LG, FLVCR1, FLVCR2, FLYWCH1, FLYWCH2, FMC1, FMN1, FMN2,
FMNL1, FMNL2, FMNL3, FMO4, FMO5, FN1, FNBP1, FNBP1L, FNBP4, FNDC1, FNDC11, FNDC3A, FNDC3B, FNDC5, FNDC8, FNIP1, FNIP2, FNTA, FNTB, FOCAD, FOLR2, FOLR3, FOS, FOSB, FOSL1,
FOSL2, FOXA1, FOXA2, FOXA3, FOXB1, FOXH1, FOXJ1, FOXJ2, FOXJ3, FOXK1, FOXK2, FOXL1, FOXL2, FOXL2NB, FOXM1, FOXN2, FOXN3, FOXN4, FOXO1, FOXO3, FOXO4, FOXO6, FOXP1, FOXP4, FOXRED1,
FOXRED2, FOXS1, FPGS, FPGT, FPR1, FPR2, FRA10AC1, FRAS1, FRAT1, FRAT2, FREM2, FRG1, FRMD3, FRMD4B, FRMD5, FRMD6, FRMD8, FRMPD1, FRRS1, FRS2, FRS3, FRY, FRYL, FSAF1, FSCN1,
FSCN3, FSD1L, FSD2, FSIP1, FST, FSTL1, FSTL3, FSTL4, FTCD, FTCDNL1, FTH1, FTL, FTO, FTSJ1, FTSJ3, FUBP1, FUBP3, FUCA1, FUCA2, FUNDC1, FUNDC2, FUOM, FURIN, FUS, FUT4,
FUT8, FUT9, FUZ, FXN, FXR1, FXR2, FXYD2, FXYD3, FXYD5, FXYD6, FXYD7, FYB1, FYB2, FYCO1, FYN, FYRD1, FYTTD1, FZD1, FZD2, FZD3, FZD4, FZD5, FZD6, FZD7, FZD8,
FZR1, G0S2, G2E3, G3BP1, G3BP2, G6PC3, G6PD, GAA, GAB1, GAB2, GABARAP, GABARAPL1, GABARAPL2, GABBR1, GABPA, GABPB1, GABPB2, GABRA5, GABRB3, GABRE, GAD1, GADD45A, GADD45B, GADD45G, GADD45GIP1,
GADL1, GAK, GAL3ST4, GALC, GALE, GALK1, GALK2, GALM, GALNS, GALNT10, GALNT11, GALNT12, GALNT16, GALNT17, GALNT2, GALNT3, GALNT4, GALNT5, GALNT7, GALNTL6, GALR2, GAMT, GAN, GANAB, GANC,
GAPDH, GAPT, GAPVD1, GAR1, GAREM1, GAREM2, GARRE1, GARS1, GART, GAS1, GAS2, GAS2L1, GAS2L3, GAS7, GASK1B, GATA1, GATA2, GATA3, GATA4, GATA6, GATAD1, GATAD2A, GATAD2B, GATB, GATC,
GATD1, GATM, GBA1, GBA2, GBE1, GBF1, GBP3, GBP4, GBP5, GCAT, GCC1, GCC2, GCDH, GCFC2, GCG, GCGR, GCH1, GCHFR, GCK, GCLC, GCLM, GCN1, GCNT1, GCNT2, GCNT3,
GCSAM, GCSAML, GDAP1, GDAP2, GDF11, GDF15, GDF5, GDF9, GDI1, GDI2, GDPD1, GDPD5, GDPGP1, GEMIN5, GEMIN6, GEMIN7, GEMIN8, GEN1, GET1, GET3, GET4, GFER, GFI1B, GFM1, GFM2,
GFOD2, GFPT1, GFPT2, GFRA2, GFRA3, GFUS, GFY, GGA1, GGA3, GGACT, GGCT, GGCX, GGH, GGN, GGNBP2, GGPS1, GGT7, GH1, GH2, GHR, GHRHR, GHRL, GID8, GIGYF1, GIGYF2,
GIMAP1, GIMAP1-GIMAP5, GIMAP5, GIMAP6, GIMAP8, GIMD1, GIN1, GINM1, GINS1, GINS2, GINS4, GIPC1, GIPC2, GIPR, GIT2, GJA3, GJC1, GJC3, GK, GK5, GLA, GLB1, GLB1L, GLB1L2, GLCCI1,
GLCE, GLDC, GLE1, GLG1, GLI1, GLI3, GLI4, GLIPR1, GLIPR1L1, GLIS1, GLIS2, GLIS3, GLMN, GLO1, GLOD4, GLOD5, GLRA2, GLRA3, GLRX, GLRX2, GLRX3, GLRX5, GLS, GLT8D1, GLT8D2,
GLTP, GLUD1, GLUD2, GLUL, GLYCTK, GLYR1, GM2A, GMCL1, GMDS, GMEB1, GMEB2, GMFB, GMFG, GMIP, GMNN, GMPPA, GMPPB, GMPR, GMPR2, GMPS, GNA11, GNA12, GNA13, GNA14, GNAI2,
GNAI3, GNAL, GNAO1, GNAQ, GNAS, GNAT1, GNAT2, GNAZ, GNB1, GNB1L, GNB2, GNB3, GNB4, GNB5, GNE, GNG12, GNG2, GNG3, GNG5, GNG7, GNL1, GNL2, GNL3, GNL3L, GNPAT,
GNPDA1, GNPDA2, GNPNAT1, GNPTAB, GNPTG, GNRHR, GNS, GOLGA1, GOLGA2, GOLGA3, GOLGA4, GOLGA5, GOLGA7, GOLGA7B, GOLGA8A, GOLGB1, GOLIM4, GOLM2, GOLPH3, GOLPH3L, GOLT1A, GOLT1B, GON4L, GON7, GOPC,
GORAB, GORASP1, GORASP2, GOSR1, GOSR2, GOT1, GOT2, GP1BA, GP1BB, GP6, GPA33, GPAA1, GPALPP1, GPAM, GPANK1, GPAT3, GPAT4, GPATCH11, GPATCH2, GPATCH3, GPATCH4, GPATCH8, GPBAR1, GPBP1, GPBP1L1,
GPC5, GPD1L, GPD2, GPHRA, GPHRB, GPI, GPKOW, GPN2, GPN3, GPNMB, GPR107, GPR108, GPR132, GPR137, GPR137C, GPR141, GPR146, GPR149, GPR155, GPR156, GPR157, GPR158, GPR160, GPR162, GPR17,
GPR171, GPR176, GPR18, GPR180, GPR183, GPR19, GPR21, GPR26, GPR3, GPR34, GPR35, GPR37, GPR37L1, GPR4, GPR50, GPR63, GPR65, GPR68, GPR82, GPR84, GPR85, GPR88, GPRC5A, GPRC5B, GPRC5C,
GPRIN1, GPS2, GPSM1, GPSM2, GPSM3, GPT2, GPX1, GPX4, GPX7, GPX8, GRAMD1A, GRAMD1B, GRAMD1C, GRAMD2A, GRAMD2B, GRAMD4, GRAP2, GRB10, GRB2, GRB7, GREB1, GREB1L, GRHL1, GRHL3, GRHPR,
GRIA2, GRID1, GRIFIN, GRIK3, GRIK4, GRIN2B, GRIN2C, GRIN3A, GRIN3B, GRINA, GRIP1, GRIPAP1, GRK2, GRK3, GRK4, GRK5, GRK6, GRM1, GRM8, GRN, GRPEL1, GRPEL2, GRPR, GRSF1, GRWD1,
GSAP, GSDMA, GSDMD, GSDME, GSE1, GSG1, GSG1L, GSK3A, GSK3B, GSKIP, GSN, GSPT1, GSR, GSTA4, GSTCD, GSTM1, GSTM4, GSTO1, GSTO2, GSTP1, GSTZ1, GTF2A1, GTF2A2, GTF2B, GTF2E1,
GTF2E2, GTF2F1, GTF2F2, GTF2H1, GTF2H3, GTF2H4, GTF2H5, GTF2I, GTF2IRD1, GTF3A, GTF3C1, GTF3C2, GTF3C3, GTF3C4, GTF3C5, GTF3C6, GTPBP1, GTPBP10, GTPBP2, GTPBP3, GTPBP4, GTPBP6, GTPBP8, GTSE1, GTSF1,
GUCD1, GUCY1A1, GUCY2D, GUF1, GUK1, GULP1, GUSB, GVQW3, GXYLT1, GXYLT2, GYG1, GYPA, GYPB, GYPC, GYPE, GYS1, GZF1, GZMA, GZMK, GZMM, H1-0, H1-10, H1-2, H1-3, H1-4,
H1-5, H2AC1, H2AC11, H2AC12, H2AC20, H2AC21, H2AC25, H2AC4, H2AC6, H2AC7, H2AX, H2AZ1, H2AZ2, H2BC1, H2BC11, H2BC12, H2BC13, H2BC15, H2BC17, H2BC18, H2BC21, H2BC26, H2BC4, H2BC5, H2BC9,
H3-3A, H3C1, H3C15, H4C1, H6PD, HAAO, HABP4, HACD1, HACD2, HACD3, HACD4, HACE1, HACL1, HACL2, HADH, HADHA, HADHB, HAGH, HAGHL, HAL, HAO2, HAPLN1, HAPLN2, HAPLN3, HAPLN4,
HAPSTR1, HARBI1, HARS1, HARS2, HAS2, HAS3, HASPIN, HAT1, HAUS2, HAUS3, HAUS4, HAUS5, HAUS6, HAUS8, HAVCR1, HAVCR2, HAX1, HBB, HBD, HBE1, HBEGF, HBG2, HBM, HBP1, HBQ1,
HBS1L, HBZ, HCAR2, HCFC1, HCFC1R1, HCFC2, HCK, HCN1, HCN2, HCN3, HCST, HDAC1, HDAC10, HDAC11, HDAC2, HDAC3, HDAC4, HDAC5, HDAC6, HDAC7, HDAC9, HDDC2, HDDC3, HDGF, HDGFL2,
HDHD2, HDHD3, HDHD5, HDIP1, HDLBP, HEATR1, HEATR5A, HEBP2, HECA, HECTD1, HECTD2, HECTD3, HECTD4, HECW1, HECW2, HEG1, HELB, HELQ, HELZ, HELZ2, HEMGN, HEMK1, HEMK2, HEPACAM2, HEPH,
HERC1, HERC3, HERC4, HERC5, HERPUD1, HERPUD2, HES1, HES4, HES5, HES6, HESX1, HEXA, HEXD, HEXIM1, HEXIM2, HEY1, HEY2, HEYL, HFE, HFM1, HGFAC, HGH1, HGS, HGSNAT, HHAT,
HHEX, HHIP, HIBADH, HIBCH, HID1, HIF1A, HIF1AN, HIGD1A, HIGD2A, HIGD2B, HIKESHI, HILPDA, HINFP, HINT1, HINT2, HINT3, HIP1, HIPK3, HIRA, HIRIP3, HIVEP1, HIVEP2, HIVEP3, HJURP, HJV,
HK1, HK2, HK3, HLA-A, HLA-B, HLA-C, HLA-DMA, HLA-DMB, HLA-DPA1, HLA-DQA1, HLA-DRA, HLA-DRB1, HLA-F, HLCS, HLF, HLTF, HLX, HM13, HMBOX1, HMBS, HMCES, HMCN1, HMG20A, HMG20B, HMGA1,
HMGA2, HMGB1, HMGB2, HMGB3, HMGCL, HMGCLL1, HMGCS1, HMGN1, HMGN2, HMGN3, HMGN4, HMGXB3, HMGXB4, HMMR, HMOX2, HMSD, HMX3, HNF4A, HNF4G, HNMT, HNRNPA0, HNRNPA1, HNRNPA2B1, HNRNPA3, HNRNPAB,
HNRNPC, HNRNPD, HNRNPDL, HNRNPF, HNRNPH1, HNRNPH2, HNRNPH3, HNRNPK, HNRNPL, HNRNPLL, HNRNPM, HNRNPR, HNRNPU, HNRNPUL1, HNRNPUL2, HNRNPUL2-BSCL2, HOATZ, HOMER1, HOMER2, HOMER3, HOMEZ, HOOK1, HOOK2, HOOK3, HOXA1,
HOXA11, HOXA13, HOXA2, HOXA3, HOXA5, HOXA6, HOXA9, HOXB2, HOXB4, HOXB5, HOXB6, HOXB9, HOXC10, HOXC12, HOXC4, HOXC5, HOXC6, HOXD11, HOXD12, HOXD8, HP, HP1BP3, HPCA, HPCAL1, HPD,
HPDL, HPGD, HPN, HPRT1, HPS1, HPS3, HPS4, HPS5, HPS6, HPSE, HPSE2, HPX, HRC, HRH1, HRH2, HROB, HS1BP3, HS2ST1, HS3ST2, HS3ST3A1, HS3ST3B1, HS3ST5, HS6ST1, HS6ST2, HSBP1,
HSCB, HSD11B1L, HSD17B1, HSD17B10, HSD17B11, HSD17B14, HSD17B4, HSD17B6, HSD17B7, HSD17B8, HSD3B7, HSDL1, HSDL2, HSF1, HSF2, HSF2BP, HSF4, HSP90AA1, HSP90AB1, HSP90B1, HSPA13, HSPA1A, HSPA1B, HSPA1L, HSPA4,
HSPA5, HSPA6, HSPA8, HSPA9, HSPB1, HSPB6, HSPB9, HSPBP1, HSPD1, HSPE1, HSPE1-MOB4, HSPG2, HSPH1, HTATIP2, HTATSF1, HTD2, HTR1A, HTR1B, HTR1E, HTR5A, HTR7, HTRA2, HTRA4, HTT, HUS1,
HVCN1, HYAL2, HYAL3, HYCC1, HYCC2, HYLS1, HYOU1, HYPK, IARS1, IARS2, IBA57, IBSP, IBTK, ICA1, ICA1L, ICAM1, ICAM2, ICAM3, ICAM4, ICAM5, ICE1, ICE2, ICMT, ID1, ID2,
ID3, IDE, IDH1, IDH2, IDH3A, IDH3B, IDH3G, IDI1, IDNK, IDO1, IDO2, IDUA, IER2, IER3, IER3IP1, IER5, IER5L, IFFO1, IFFO2, IFI16, IFI30, IFI35, IFI44L, IFIT1, IFIT2,
IFIT3, IFIT5, IFITM1, IFITM3, IFNA2, IFNAR1, IFNAR2, IFNGR1, IFNGR2, IFRD1, IFRD2, IFT122, IFT140, IFT172, IFT20, IFT22, IFT38, IFT46, IFT52, IFT54, IFT56, IFT57, IFT70A, IFT70B, IFT74,
IFT80, IFT88, IFTAP, IGBP1, IGDCC4, IGF1, IGF1R, IGF2, IGF2BP1, IGF2BP2, IGF2BP3, IGF2R, IGFBP3, IGFBP4, IGFBP5, IGFBP7, IGFL2, IGFL4, IGFLR1, IGHMBP2, IGHV3-23, IGKV6D-41, IGLV1-36, IGLV1-40, IGLV1-47,
IGLV1-51, IGLV11-55, IGLV3-10, IGLV3-16, IGLV3-19, IGLV3-21, IGLV3-9, IGLV6-57, IGLV9-49, IGSF11, IGSF23, IGSF6, IGSF9, IGSF9B, IK, IKBIP, IKBKB, IKBKE, IKBKG, IKZF1, IKZF2, IKZF3, IKZF4, IKZF5, IL10,
IL10RA, IL10RB, IL11RA, IL12A, IL12B, IL13RA1, IL15RA, IL16, IL17RA, IL17RC, IL17RD, IL17RE, IL18R1, IL18RAP, IL19, IL1B, IL1R1, IL1RAP, IL1RAPL2, IL1RN, IL20, IL21R, IL23A, IL23R, IL2RB,
IL33R, IL34, IL3RA, IL4, IL40, IL4I1, IL4R, IL5, IL5RA, IL6, IL6R, IL6ST, IL7, IL7R, IL9R, ILDR2, ILF2, ILF3, ILK, ILKAP, ILRUN, IMMP1L, IMMP2L, IMMT, IMP3,
IMP4, IMPA1, IMPA2, IMPACT, IMPDH1, IMPDH2, INA, INAFM1, INAFM2, INAVA, INCA1, INCENP, ING1, ING2, ING3, ING4, ING5, INHA, INHBA, INKA1, INKA2, INMT, INMT-MINDY4, INO80, INO80B,
INO80B-WBP1, INO80C, INO80D, INO80E, INPP1, INPP4A, INPP4B, INPP5A, INPP5B, INPP5D, INPP5E, INPP5F, INPP5K, INPPL1, INSIG1, INSIG2, INSL6, INSM1, INSM2, INSR, INTS1, INTS10, INTS11, INTS12, INTS13,
INTS14, INTS15, INTS2, INTS3, INTS4, INTS5, INTS6, INTS6L, INTS7, INTS8, INTS9, INTU, INVS, IP6K1, IP6K2, IPCEF1, IPMK, IPO11, IPO13, IPO4, IPO5, IPO7, IPO8, IPO9, IPPK,
IQANK1, IQCB1, IQCC, IQCE, IQCH, IQCJ, IQCJ-SCHIP1, IQCK, IQCM, IQCN, IQGAP1, IQGAP2, IQSEC1, IQSEC2, IQUB, IRAG2, IRAK1, IRAK1BP1, IRAK2, IRAK4, IREB2, IRF1, IRF2BP1, IRF2BP2, IRF2BPL,
IRF3, IRF4, IRF5, IRF6, IRF7, IRF9, IRGQ, IRS2, IRX5, ISCA1, ISCU, ISG15, ISG20, ISG20L2, ISL1, ISL2, ISLR, ISLR2, ISM2, ISOC1, ISOC2, IST1, ISY1, ISYNA1, ITCH,
ITFG1, ITGA1, ITGA10, ITGA2, ITGA2B, ITGA3, ITGA4, ITGA5, ITGA7, ITGA8, ITGA9, ITGAE, ITGAL, ITGAM, ITGAV, ITGAX, ITGB1, ITGB1BP1, ITGB1BP2, ITGB2, ITGB3BP, ITGB5, ITGB7, ITIH4, ITK,
ITLN2, ITM2A, ITM2C, ITPA, ITPK1, ITPKA, ITPKC, ITPR1, ITPR2, ITPR3, ITPRID1, ITPRID2, ITPRIP, ITPRIPL2, ITSN1, ITSN2, IVNS1ABP, IWS1, IZUMO4, JADE1, JADE2, JADE3, JAG1, JAG2, JAGN1,
JAK2, JAKMIP2, JAM3, JAML, JARID2, JAZF1, JCAD, JDP2, JKAMP, JMJD1C, JMJD4, JMJD6, JMJD7, JMJD8, JMY, JOSD1, JOSD2, JPH4, JPT1, JPT2, JRK, JRKL, JSRP1, JTB, JUN,
JUNB, JUND, JUP, KALRN, KANK1, KANK2, KANK4, KANSL1, KANSL1L, KANSL2, KANSL3, KANTR, KARS1, KAT14, KAT2A, KAT2B, KAT5, KAT6A, KAT6B, KAT7, KAT8, KATNA1, KATNAL1, KATNAL2, KATNB1,
KATNBL1, KATNIP, KAZALD1, KAZN, KBTBD2, KBTBD3, KBTBD4, KBTBD6, KBTBD7, KBTBD8, KCMF1, KCNA2, KCNA3, KCNA4, KCNA5, KCNAB2, KCNB1, KCNB2, KCNC3, KCNC4, KCND1, KCND2, KCNE1, KCNE2, KCNF1,
KCNG3, KCNH1, KCNH2, KCNH5, KCNH6, KCNH8, KCNIP1, KCNIP2, KCNIP4, KCNJ11, KCNJ15, KCNJ2, KCNJ4, KCNJ5-AS1, KCNJ6, KCNK1, KCNK12, KCNK13, KCNK3, KCNK5, KCNN2, KCNN4, KCNQ2, KCNQ4, KCNQ5,
KCNRG, KCNS2, KCNS3, KCNT2, KCP, KCTD10, KCTD11, KCTD12, KCTD14, KCTD15, KCTD16, KCTD18, KCTD19, KCTD2, KCTD20, KCTD3, KCTD4, KCTD5, KCTD6, KCTD7, KCTD9, KDELR1, KDELR2, KDELR3, KDF1,
KDM1A, KDM1B, KDM2A, KDM2B, KDM3A, KDM3B, KDM4A, KDM4B, KDM4D, KDM5A, KDM5B, KDM5C, KDM6A, KDM6B, KDM7A, KDM8, KDSR, KEAP1, KEL, KGD4, KHDC1, KHDC4, KHDRBS1, KHDRBS3, KHK,
KHNYN, KIAA0232, KIAA0319, KIAA0319L, KIAA0408, KIAA0513, KIAA0586, KIAA0753, KIAA0825, KIAA0930, KIAA1143, KIAA1191, KIAA1328, KIAA1549, KIAA1586, KIAA1671, KIAA1958, KIAA2012, KIAA2013, KICS2, KIF11, KIF13A, KIF14, KIF15, KIF16B,
KIF17, KIF18A, KIF18B, KIF19, KIF1B, KIF1C, KIF20A, KIF20B, KIF21A, KIF21B, KIF22, KIF23, KIF26A, KIF26B, KIF27, KIF2A, KIF2C, KIF3B, KIF4A, KIF5A, KIF5B, KIF5C, KIF7, KIF9, KIFAP3,
KIFBP, KIFC1, KIFC2, KIFC3, KIN, KIR3DX1, KIRREL1, KIRREL2, KISS1R, KIZ, KLC1, KLC2, KLC3, KLC4, KLF1, KLF10, KLF11, KLF13, KLF16, KLF2, KLF3, KLF4, KLF5, KLF6, KLF7,
KLHDC10, KLHDC2, KLHDC3, KLHDC4, KLHDC7A, KLHDC8A, KLHDC8B, KLHDC9, KLHL11, KLHL12, KLHL14, KLHL17, KLHL18, KLHL20, KLHL21, KLHL22, KLHL23, KLHL24, KLHL27, KLHL28, KLHL29, KLHL32, KLHL35, KLHL36, KLHL4,
KLHL42, KLHL5, KLHL6, KLHL7, KLHL8, KLK1, KLK10, KLK13, KLK2, KLK7, KLKB1, KLLN, KLRC2, KLRC4, KLRC4-KLRK1, KLRG1, KLRG2, KLRK1, KMO, KMT2A, KMT2B, KMT2C, KMT2D, KMT2E, KMT5A,
KMT5B, KMT5C, KNL1, KNOP1, KNSTRN, KNTC1, KPNA1, KPNA2, KPNA3, KPNA4, KPNA5, KPNA6, KPNB1, KPTN, KRABD1, KRABD2, KRABD3, KRABD5, KRAS, KRCC1, KREMEN1, KREMEN2, KRI1, KRIT1, KRR1,
KRT10, KRT10-AS1, KRT15, KRT18, KRT19, KRT23, KRT3, KRT36, KRT7, KRT77, KRT79, KRT8, KRT80, KRT82, KRTAP10-3, KRTAP13-3, KRTAP2-3, KRTAP2-4, KRTAP29-1, KRTAP3-1, KRTAP5-10, KRTAP7-1, KRTCAP2, KRTCAP3, KRTDAP,
KSR1, KSR2, KTI12, KTN1, KXD1, KYAT1, KYAT3, KYNU, L1TD1, L3HYPDH, L3MBTL1, L3MBTL2, L3MBTL4, LACC1, LACTB, LACTB2, LAGE3, LAIR1, LAMA1, LAMA2, LAMA3, LAMA4, LAMB1, LAMB2, LAMB3,
LAMB4, LAMC1, LAMC2, LAMP1, LAMP2, LAMTOR1, LAMTOR2, LAMTOR4, LAMTOR5, LANCL1, LANCL2, LAPTM4A, LAPTM4B, LAPTM5, LARGE1, LARGE2, LARP1, LARP1B, LARP4, LARP4B, LARP7, LARS1, LARS2, LAS1L, LASP1,
LASP1NB, LAT, LAT2, LATS1, LATS2, LAX1, LAYN, LBH, LBHD1, LBP, LBR, LBX2, LCA5, LCA5L, LCLAT1, LCMT1, LCMT2, LCN12, LCN15, LCN2, LCNL1, LCOR, LCORL, LCP1, LCP2,
LDAH, LDB1, LDB2, LDB3, LDHA, LDHB, LDHC, LDHD, LDLR, LDLRAD3, LDLRAD4, LDLRAP1, LEAP2, LEF1, LEFTY1, LEKR1, LEMD2, LEMD3, LENEP, LENG1, LENG8, LEO1, LEPR, LEPROT, LEPROTL1,
LETM1, LETMD1, LFNG, LGALS1, LGALS12, LGALS14, LGALS2, LGALS3, LGALS8, LGALS9, LGALSL, LGI1, LGI4, LGMN, LGR4, LGR6, LGSN, LHFPL2, LHFPL4, LHFPL5, LHPP, LHX2, LIAS, LIAT1, LIF,
LIFR, LIG3, LIG4, LILRA1, LILRA2, LILRB2, LILRB4, LIMA1, LIMCH1, LIMD1, LIMD2, LIMK1, LIMK2, LIMS1, LIMS2, LIN28B, LIN54, LIN7A, LIN7B, LIN7C, LIN9, LINC02694, LINC02898, LINGO1, LIPA,
LIPG, LIPT1, LIPT2, LITAF, LITAFD, LIX1, LIX1L, LLGL1, LLGL2, LLPH, LMAN1L, LMAN2, LMBR1, LMBR1L, LMBRD1, LMBRD2, LMF2, LMLN, LMNA, LMNB1, LMNB2, LMNTD2, LMO2, LMO4, LMO7,
LMO7DN, LMTK2, LMX1B, LNP1, LNPEP, LNPK, LNX2, LOC100505841, LOC102723971, LOC112694756, LOC645967, LOC730098, LONP1, LONP2, LONRF1, LONRF3, LOX, LOXHD1, LOXL1, LOXL2, LOXL3, LPAR6, LPCAT1, LPCAT3, LPCAT4,
LPGAT1, LPIN1, LPIN2, LPIN3, LPO, LPP, LPXN, LRAT, LRATD1, LRATD2, LRBA, LRCH1, LRCH3, LRCH4, LRFN2, LRFN4, LRFN5, LRG1, LRIF1, LRIG2, LRMDA, LRP1, LRP10, LRP11, LRP12,
LRP2, LRP2BP, LRP3, LRP4, LRP5L, LRP6, LRP8, LRPAP1, LRPPRC, LRR1, LRRC1, LRRC14, LRRC15, LRRC17, LRRC20, LRRC23, LRRC24, LRRC25, LRRC27, LRRC28, LRRC32, LRRC34, LRRC36, LRRC37A3, LRRC37B,
LRRC4, LRRC40, LRRC41, LRRC42, LRRC45, LRRC46, LRRC47, LRRC49, LRRC4C, LRRC56, LRRC57, LRRC58, LRRC59, LRRC61, LRRC63, LRRC7, LRRC70, LRRC71, LRRC74B, LRRC75A, LRRC8A, LRRC8B, LRRC8C, LRRC8D, LRRC8E,
LRRC9, LRRCC1, LRRFIP1, LRRFIP2, LRRIQ3, LRRK1, LRRN1, LRRN3, LRRTM3, LRRTM4, LRSAM1, LRTM1, LRTOMT, LSG1, LSM1, LSM10, LSM11, LSM12, LSM14A, LSM14B, LSM2, LSM4, LSM5, LSM7, LSM8,
LSMEM1, LSP1, LSR, LSS, LST1, LTA4H, LTAP1, LTB4R, LTBP1, LTBP2, LTBP3, LTBP4, LTC4S, LTF, LTK, LTN1, LTO1, LTV1, LUC7L, LUC7L2, LUC7L3, LURAP1, LUZP1, LUZP2, LXN,
LY6G5C, LY6K, LY86, LY9, LY96, LYG2, LYL1, LYN, LYPD6B, LYPLA1, LYPLA2, LYPLAL1, LYRM1, LYRM2, LYRM4, LYRM7, LYSET, LYSMD1, LYSMD3, LYST, LYVE1, LYZ, LZIC, LZTFL1, LZTR1,
LZTS2, LZTS3, M1AP, M6PR, MACF1, MACIR, MACO1, MACROD1, MACROD2, MACROH2A1, MAD1L1, MAD2L1, MAD2L1BP, MAD2L2, MADCAM1, MADD, MAEA, MAF, MAF1, MAFA, MAFB, MAFF, MAFG, MAFK, MAGEB2,
MAGED1, MAGEF1, MAGEL2, MAGI1, MAGI2, MAGI3, MAGOH, MAGOHB, MAGT1, MAIP1, MAJIN, MAK, MAK16, MALRD1, MALSU1, MALT1, MAMDC4, MAML1, MAML2, MAML3, MAMLD1, MAN1A1, MAN1A2, MAN1B1, MAN1C1,
MAN2A1, MAN2A2, MAN2B2, MAN2C1, MANBAL, MANEA, MANEAL, MANF, MAP1A, MAP1B, MAP1LC3B, MAP1LC3B2, MAP1S, MAP2, MAP2K1, MAP2K2, MAP2K3, MAP2K4, MAP2K5, MAP2K6, MAP2K7, MAP3K1, MAP3K11, MAP3K12, MAP3K13,
MAP3K14, MAP3K2, MAP3K20, MAP3K21, MAP3K3, MAP3K4, MAP3K5, MAP3K6, MAP3K7, MAP3K7CL, MAP3K8, MAP4, MAP4K1, MAP4K2, MAP4K3, MAP4K4, MAP4K5, MAP7, MAP7D1, MAP9, MAPDA, MAPK1, MAPK10, MAPK12, MAPK13,
MAPK14, MAPK1IP1L, MAPK3, MAPK4, MAPK6, MAPK7, MAPK8, MAPK8IP3, MAPK9, MAPKAP1, MAPKAPK3, MAPKAPK5, MAPKBP1, MAPRE2, MAPRE3, MAPT, MARCHF1, MARCHF10, MARCHF2, MARCHF3, MARCHF4, MARCHF5, MARCHF6, MARCHF7, MARCHF8,
MARCKS, MARCO, MARF1, MARK1, MARK2, MARK3, MARK4, MARS1, MARS2, MARVELD1, MARVELD2, MARVELD3, MASP2, MAST1, MAST2, MAST3, MAST4, MASTL, MAT2A, MAT2B, MATCAP1, MATCAP2, MATK, MATN1, MATN2,
MATN3, MATR3, MAU2, MAVS, MAX, MAZ, MB, MBD1, MBD2, MBD3, MBD3L1, MBD4, MBD5, MBD6, MBIP, MBLAC2, MBNL1, MBNL2, MBNL3, MBOAT1, MBOAT2, MBOAT4, MBOAT7, MBP, MBTPS1,
MBTPS2, MC3R, MC4R, MC5R, MCAM, MCAT, MCC, MCCC1, MCCC2, MCEE, MCEMP1, MCF2L2, MCIDAS, MCL1, MCM2, MCM3AP, MCM4, MCM5, MCM6, MCM7, MCM8, MCM9, MCMBP, MCOLN1, MCPH1,
MCRIP1, MCRIP2, MCRS1, MCTP1, MCTS1, MCU, MCUB, MCUR1, MDC1, MDFI, MDFIC, MDGA1, MDH1, MDH1B, MDH2, MDK, MDM2, MDM4, MDN1, MDP1, ME1, ME2, MEAF6, MEAK7, MECOM,
MECP2, MECR, MED1, MED10, MED11, MED12, MED12L, MED13, MED13L, MED14, MED15, MED16, MED17, MED18, MED19, MED20, MED21, MED22, MED23, MED24, MED25, MED26, MED28, MED29, MED30,
MED31, MED4, MED6, MED8, MEF2A, MEF2B, MEF2C, MEF2D, MEFV, MEGF10, MEGF11, MEGF8, MEIG1, MEIKIN, MEIOB, MEIOC, MEIOSIN, MEIS1, MEIS2, MELK, MELTF, MEMO1, MEN1, MEPCE, MERTK,
MESD, MEST, MET, METAP1, METAP1D, METAP2, METRN, METRNL, METTL1, METTL13, METTL14, METTL15, METTL16, METTL18, METTL22, METTL23, METTL24, METTL25, METTL25B, METTL26, METTL2A, METTL2B, METTL3, METTL4, METTL5,
METTL6, METTL8, METTL9, MEX3B, MEX3C, MFAP1, MFAP3, MFAP3L, MFAP4, MFGE8, MFHAS1, MFN1, MFSD1, MFSD11, MFSD2A, MFSD2B, MFSD6, MFSD6L, MFSD8, MGA, MGAT1, MGAT2, MGAT4B, MGAT5, MGAT5B,
MGLL, MGME1, MGP, MGRN1, MGST1, MGST2, MGST3, MIA2, MIA3, MIB1, MIB2, MICAL1, MICAL2, MICAL3, MICALL1, MICALL2, MICB, MICOS10, MICOS10-NBL1, MICU1, MICU2, MICU3, MID1, MID1IP1, MID2,
MIDEAS, MIDN, MIEF2, MIEN1, MIER1, MIER2, MIER3, MIF, MIF4GD, MIGA1, MIIP, MILR1, MIMS1, MIMS2, MINDY1, MINDY2, MINDY3, MINDY4, MINK1, MINPP1, MIOS, MIPOL1, MIR1915HG, MIR9-1HG, MIS12,
MIS18A, MIS18BP1, MISFA, MISO1, MISP3, MITD1, MITF, MIX23, MKI67, MKKS, MKLN1, MKNK1, MKNK2, MKRN1, MKRN2, MKRN2OS, MKRN3, MKS1, MLC1, MLEC, MLF1, MLF2, MLH1, MLKL, MLLT1,
MLLT10, MLLT3, MLLT6, MLST8, MLX, MLXIP, MLXIPL, MMAA, MMACHC, MMADHC, MMD, MMP10, MMP11, MMP15, MMP16, MMP19, MMP2, MMP24, MMP24OS, MMP8, MMP9, MMRN1, MMRN2, MMS19, MMS22L,
MMUT, MNAT1, MND1, MNDA, MNMIP1, MNS1, MNT, MNX1, MOAP1, MOB1A, MOB1B, MOB3A, MOB3B, MOB3C, MOB4, MOBP, MOCOS, MOCS1, MOCS3, MOGS, MOK, MON1A, MON1B, MON2, MORC2,
MORC3, MORF4L1, MORF4L2, MORN1, MORN2, MORN3, MORN4, MORN5, MOSMO, MOSPD1, MOSPD2, MOSPD3, MOV10, MOV10L1, MPC1, MPC2, MPDU1, MPDZ, MPG, MPHOSPH10, MPHOSPH6, MPHOSPH8, MPHOSPH9, MPLKIP, MPND,
MPP1, MPP3, MPP4, MPP7, MPPE1, MPRIP, MPST, MPV17, MPV17L2, MPZ, MPZL1, MR1, MRAS, MRC2, MRE11, MREG, MRFAP1, MRFAP1L1, MRGBP, MRGPRX4, MRI1, MRM1, MRM2, MRM3, MRNIP,
MRO, MROH1, MROH5, MROH7, MROH8, MRPL1, MRPL10, MRPL11, MRPL12, MRPL13, MRPL14, MRPL15, MRPL16, MRPL17, MRPL18, MRPL19, MRPL2, MRPL20, MRPL21, MRPL22, MRPL24, MRPL27, MRPL28, MRPL3, MRPL30,
MRPL32, MRPL33, MRPL34, MRPL35, MRPL36, MRPL38, MRPL39, MRPL4, MRPL40, MRPL42, MRPL43, MRPL44, MRPL46, MRPL47, MRPL48, MRPL49, MRPL50, MRPL51, MRPL52, MRPL54, MRPL55, MRPL57, MRPL58, MRPL9, MRPS10
